# hematopoietic stem cell migration

Organism: Xenopus tropicalis
Source: Gene Ontology annotations
Aspect: biological process
Evidence codes: IMP mutant phenotype

The orderly movement of a hematopoietic stem cell from one site to another. A hematopoietic stem cell is a cell from which all cells of the lymphoid and myeloid lineages develop, including blood cells and cells of the immune system.

Genes annotated directly (1):
- spib (Spi-B transcription factor): acts upstream of or within, IMP PMID:18594023

Identifier: GO:0035701
Synonyms: hemopoietic stem cell migration
Parent terms: is a cell migration
